chemokine binding
Bos taurus, Gene Ontology annotations

Binding to a chemokine. Chemokines are a family of small chemotactic cytokines; their name is derived from their ability to induce directed chemotaxis in nearby responsive cells. All chemokines possess a number of conserved cysteine residues involved in intramolecular disulfide bond formation. Some chemokines are considered pro-inflammatory and can be induced during an immune response to recruit cells of the immune system to a site of infection, while others are considered homeostatic and are involved in controlling the migration of cells during normal processes of tissue maintenance or development. Chemokines are found in all vertebrates, some viruses and some bacteria.

Identifier: GO:0019956
Parent terms: is a cytokine binding
Child terms with annotated genes: C-C chemokine binding (17); C-X-C chemokine binding (5); C-X3-C chemokine binding (3)
Aspect: molecular function
Evidence codes: IEA electronic annotation

Genes annotated directly: enables, IEA (5):
ACKR3, ACKR4, FGF2, CXCR3, ACKR1

Further genes annotated to more specific terms (19):
- ACKR2 (atypical chemokine receptor 2)
- ACKR5 (atypical chemokine receptor 5)
- CCR3 (C-C motif chemokine receptor 3)
- CCR5 (C-C motif chemokine receptor 5)
- CCR6 (C-C motif chemokine receptor 6)
- CCR7 (C-C motif chemokine receptor 7)
- CCR8 (C-C motif chemokine receptor 8)
- CCRL2 (C-C motif chemokine receptor like 2)
- CX3CR1 (C-X3-C motif chemokine receptor 1)
- CXCR1 (chemokine (C-X-C motif) receptor 1)
- CXCR2 (C-X-C motif chemokine receptor 2)
- CXCR4 (C-X-C motif chemokine receptor 4)
- CXCR5 (C-X-C motif chemokine receptor 5)
- CXCR6 (C-X-C motif chemokine receptor 6)
- ITGA4 (integrin subunit alpha 4)
- ITGB1 (integrin subunit beta 1)
- LOC529196 (C-C chemokine receptor type 1-like)
- XCR1 (X-C motif chemokine receptor 1)
- ZFP36 (ZFP36 ring finger protein)
